Structure: lobe system of larval mushroom body
Species: Drosophila melanogaster
Database: Alliance of Genome Resources curated wild-type expression
Description: The larval mushroom body lobe system consists of a dorsal branch and a medial branch (Pauls et al., 2010). At third instar, both lobes comprise three types of Kenyon cells: embryonic-born gamma neurons, larval-born gamma neurons and larval born alpha'/beta' neurons (Pauls et al., 2010).
Identifier: FBbt:00110641
Parent terms: is a lobe system of mushroom body; part of embryonic/larval mushroom body
Child terms with annotated genes: medial lobe of larval mushroom body (6); vertical lobe of larval mushroom body (5)

Genes expressed here (1):
- Fas2 (Fasciclin 2): (first instar larval stage, immunohistochemistry) PMID:23658195; (third instar larval stage, immunohistochemistry) PMID:23658195

Further genes annotated to more specific terms (8):
VGlut, sNPF, Ddc, ChAT, ple, ey, dlg1, Tdc2
